Disease: brain malformations with or without urinary tract defects
Species: Homo sapiens
Database: GenCC gene-disease validity submissions
Identifier: MONDO:0100478

Genes (1):
- NFIA (nuclear factor I A): definitive (autosomal dominant, ClinGen) PMID:17530927 PMID:22542183; strong (autosomal dominant, Labcorp Genetics (formerly Invitae)) PMID:10518556 PMID:22031302; strong (autosomal dominant, PanelApp Australia) PMID:32926563 PMID:33973697; strong (autosomal dominant, G2P) PMID:17530927
